cellular metal ion homeostasis (GO:0006875)
Caenorhabditis elegans, WormEnrichr library GO Biological Process GeneRIF

Set type: genes linked to the term through PubMed papers that mention both

Genes (10):
acr-2, cdf-2, clhm-1, gem-4, gon-2, gtl-1, gtl-2, smf-1, smf-2, ttm-1
